protein serine/threonine phosphatase complex (GO:0008287)
Homo sapiens, miEAA, GO Annotations indirect mature

microRNAs (114):
- hsa-miR-106b-5p
- hsa-miR-10b-5p
- hsa-miR-1178-3p
- hsa-miR-122-5p
- hsa-miR-1253
- hsa-miR-1267
- hsa-miR-129-5p
- hsa-miR-143-5p
- hsa-miR-145-5p
- hsa-miR-17-5p
- hsa-miR-181a-2-3p
- hsa-miR-181a-5p
- hsa-miR-1827
- hsa-miR-183-5p
- hsa-miR-1910-3p
- hsa-miR-204-5p
- hsa-miR-20a-5p
- hsa-miR-20b-5p
- hsa-miR-211-5p
- hsa-miR-214-5p
- hsa-miR-24-3p
- hsa-miR-26b-5p
- hsa-miR-298
- hsa-miR-29a-5p
- hsa-miR-30a-5p
- hsa-miR-30b-5p
- hsa-miR-30c-5p
- hsa-miR-30d-5p
- hsa-miR-30e-5p
- hsa-miR-3127-3p
- hsa-miR-3163
- hsa-miR-3185
- hsa-miR-3189-5p
- hsa-miR-335-5p
- hsa-miR-33a-3p
- hsa-miR-340-5p
- hsa-miR-34a-5p
- hsa-miR-3650
- hsa-miR-367-5p
- hsa-miR-369-3p
- hsa-miR-376a-3p
- hsa-miR-377-5p
- hsa-miR-383-3p
- hsa-miR-3920
- hsa-miR-3922-5p
- hsa-miR-409-3p
- hsa-miR-4284
- hsa-miR-4294
- hsa-miR-4423-5p
- hsa-miR-4466
- hsa-miR-4493
- hsa-miR-4649-3p
- hsa-miR-4704-5p
- hsa-miR-4707-5p
- hsa-miR-4714-3p
- hsa-miR-4746-3p
- hsa-miR-4755-5p
- hsa-miR-4758-3p
- hsa-miR-4790-3p
- hsa-miR-5006-3p
- hsa-miR-504-3p
- hsa-miR-5093
- hsa-miR-515-5p
- hsa-miR-5189-3p
- hsa-miR-519d-3p
- hsa-miR-519e-5p
- hsa-miR-532-3p
- hsa-miR-548ac
- hsa-miR-548as-3p
- hsa-miR-548bb-3p
- hsa-miR-548d-3p
- hsa-miR-548h-3p
- hsa-miR-548z
- hsa-miR-5587-3p
- hsa-miR-5692a
- hsa-miR-5698
- hsa-miR-5699-5p
- hsa-miR-578
- hsa-miR-580-3p
- hsa-miR-605-3p
- hsa-miR-6086
- hsa-miR-6126
- hsa-miR-623
- hsa-miR-629-3p
- hsa-miR-6501-5p
- hsa-miR-6509-3p
- hsa-miR-651-3p
- hsa-miR-6511a-5p
- hsa-miR-6514-3p
- hsa-miR-655-5p
- hsa-miR-656-3p
- hsa-miR-6734-3p
- hsa-miR-675-5p
- hsa-miR-6752-3p
- hsa-miR-6756-3p
- hsa-miR-6758-3p
- hsa-miR-6763-3p
- hsa-miR-6769a-3p
- hsa-miR-6770-5p
- hsa-miR-6811-3p
- hsa-miR-6812-3p
- hsa-miR-6818-5p
- hsa-miR-6832-3p
- hsa-miR-6847-3p
- hsa-miR-6851-3p
- hsa-miR-7106-3p
- hsa-miR-7113-3p
- hsa-miR-744-3p
- hsa-miR-7977
- hsa-miR-8055
- hsa-miR-8057
- hsa-miR-875-3p
- hsa-miR-9-3p
- hsa-miR-93-5p
